Set: NCIH2405
Species: Homo sapiens
Database: Harmonizome dataset CCLE Cell Line Gene CNV Profiles
Description: disease: adenocarcinoma; non-small cell lung cancer (lung primary) (Cell Line Ontology, CLO_0008075)
Set type: cell line
Association: gene-cell line associations by copy number variation of gene across cell lines
Measurement: copy number variation by microarray

High copy number (269):
SNX30, LYRM1, THUMPD1, UMOD, GP2, PDILT, KNOP1, VPS35L, CCP110, GPRC5B, SNX29P1, ARL6IP1, SMG1, COQ6, CDR2, IQCK, ABCA15P, ZP2, ANKS4B, CRYM, LDAF1, DNAH3, GDE1, TMC5, GPR139,
DCUN1D3, LOC81691, ERI2, ACSM3, ACSM5, RPS15A, GGA2, EARS2, PALB2, NDUFAB1, UBFD1, COG7, DCTN5, PLK1, ERN2, CHP2, MOSMO, VWA3A, EEF2K, SYT17, CLEC19A, SCNN1B, USP31, ACSM2A, ACSM2B,
ACSM1, TMC7, ITPRIPL2, COQ7, SCNN1G, DEFB125, PRKCB, NOMO2, NAALADL2, POLR3E, ABCC6P1, KCNE4, WDFY1, SCG2, SERPINE2, MRPL44, AP1S3, FAM124B, DGAT2, TPTE2P6, CUL3, PRSS27, ZNF174, MTRNR2L4, OR2C1,
ZSCAN32, NAA60, ZNF597, C16orf90, SNORD60, RAB26, MIR3180-5, MIR4516, MIR1225, PKD1, EDA2R, SGPP2, NLRC3, EPHA4, MEFV, OR1F2P, ZNF200, OR1F1, MIR3178, TIGD7, LINC00921, ZNF75A, ZNF263, TEDC2, NTN3,
TBC1D24, CEMP1, ATP6V0C, AMDHD2, CCNF, ABCA17P, IFT38, MLST8, CASKIN1, TRAF7, RRN3P3, PGP, DNASE1L2, E4F1, BRICD5, ECI1, NPIPB5, SMG1P1, FARSB, ACSL3, OTOAP1, SLX4, DNASE1, ELOB, SRRM2,
SRRM2-AS1, MOGAT1, ZSCAN10, ZNF205-AS1, ZNF213, ZNF205, PRSS21, PRSS33, PRSS30P, PRSS41, FLYWCH2, ZG16B, KREMEN2, FLYWCH1, PRSS22, MIR4717, MIR3677, MIR940, RNPS1, ABCA3, TSC2, LOC100190986, NPIPB3, SMG1P3, SLC7A5P2,
HCFC1R1, TNFRSF12A, CLDN6, CLDN9, MMP25, BICDL2, THOC6, LOC100128770, IL32, PKMYT1, PAQR4, GREP1, CCDC140, MIR4439, H3P6, TRAP1, CREBBP, SMIM22, ROGDI, GLYR1, UBN1, PAX3, NRCAM, ADCY9, DNAAF8,
SEPTIN12, ZNF500, VASN, PAM16, CORO7, CORO7-PAM16, UBALD1, C16orf96, DNAJA3, NUDT16L1, MGRN1, GLIS2, NAGPA-AS1, CDIP1, NMRAL1, HMOX2, HAPSTR1, GRIN2A, LOC652276, ANKS3, SPATA6, IGSF6, METTL9, NAGPA, LOC100507501,
TFAP4, FLJ42627, SRL, TMEM186, MIR193B, MIR365A, EEF2KMT, ALG1, C16orf89, CARHSP1, PMM2, EMP2, COPS8, PDPK1, MIR4718, SEC14L5, MRTFB, ABAT, PARN, UQCRC2, PDZD9, TMEM114, METTL22, TEKT5, ERCC4,
PPL, ATF7IP2, SHISA9, XYLT1, NUBP1, TVP23A, BFAR, PLA2G10, RSL1D1, GSPT1, TNFRSF17, CPPED1, ATP6V1G1, WHRN, KCTD5, LOC100288637, PRM3, PRM2, TNP2, PRM1, DEXI, CIITA, USP7, LITAF, OTOA,
TMEM268, AKNA, RRN3P1, MIR455, SOCS1, ZDHHC14, SNN, ERVK13-1, ORM2, LOC100505478, RMI2, BCAR4, CLEC16A, COL27A1, TXNDC11, ZC3H7A, NTAN1, SPRNP1, RRN3

Low copy number (615):
TAL2, TMEM38B, VGLL3, FKTN, FSD1L, CADM2-AS2, SKA1, SLC44A1, MIR5688, LINC00971, MRPS22, COPB2, RBP1, RBP2, CADM2, TTTY15, NMNAT3, ZNF99, ZNF728, MAP2K4, SLC22A23, NPSR1, HEPH, KAZN, EEFSEC,
STK17B, NPSR1-AS1, MAPK4, SLC39A10, MRO, LRP5L, ME2, ELAC1, HSF5, MIR5702, MFF, MIR5703, TM4SF20, MIR142, MIR4736, SUPT4H1, TSPOAP1-AS1, SORL1, FNDC3B, IRS1, OR4D2, COL4A3, MEX3C, CACNA1H, RNF43,
OCIAD2, LPO, EPX, MKS1, AGFG1, CAD, DCUN1D4, SPATA18, SGCB, LRRC66, PTTG2, MPO, TSPOAP1, SLC10A4, MIR4801, PGM2, RELL1, LOC646736, RHBDD1, USP46, LNX1-AS1, RASL11B, UGT2B4, EPHA3, ODAM,
FDCSP, SRD5A3-AS1, SRD5A3, IFI30, PIK3R2, MUC7, JUND, MIR3188, LRRC25, GDF15, MIR3189, PGPEP1, LSM4, SLAIN2, OCIAD1, RPL18A, JAK3, SNORA68, MAP1S, UNC13A, SIN3B, F2RL3, RPL21P44, CWH43, MRGPRX1,
OCEL1, NR2F6, MRPL34, GTPBP3, USE1, ANO8, DDA1, USHBP1, ANKLE1, ABHD8, BABAM1, BST2, MVB12A, PLVAP, NXNL1, KCNN1, ARRDC2, UCHL1, SLC27A1, PGLS, IL12RB1, NSUN7, ERVMER34-1, LINC01618, SNORA26,
DANCR, MIR4449, SULT1B1, TEKTL1, CASP14, DCAF4L1, SLC30A9, CABS1, CSN2, CSN1S1, HTN1, CSN1S2BP, PRR27, STATH, HTN3, TMEM165, PHOX2B, SLC1A6, WIZ, MIR1470, RASAL3, PGLYRP2, PDCL2, SHISA3, MPV17L2,
OR7C1, OR7A10, OR7A5, ZNF333, OR7A17, NMU, OR7C2, OPRPN, DPY19L2P1, ARAP2, IQCN, LOC729966, SSBP4, ISYNA1, INSL3, B3GNT3, HDGFL1, NIBAN3, FCHO1, OR8J3, OR8K5, OR5J2, OR8H3, LNX1-AS2, FIP1L1,
CHIC2, HAUS8, CYP4F3, CYP4F22, TMEM221, RAPGEF5, CCDC124, OR10H5, CYP4F24P, OR10H3, CHERP, C19orf44, COL4A4, MAST3, SLC5A5, NOTCH3, SULT1E1, OR10H4, LINC00661, LINC00905, OR1I1, TMEM33, CSN1S2AP, CLOCK, NFXL1,
BEND4, NIPAL1, HACL2, SYDE1, RNU6-35P, RAB3A, MIR639, DNAJB1, OR10H1, UCA1, PDGFRA, DDX49, HOMER3, COPE, COMP, FRYL, DNASE2, JUNB, RTBDN, PRDX2, RNASEH2A, COLGALT1, MAST1, OR5T2, TMEM59L,
REX1BD, UBA52, FKBP8, KXD1, CRLF1, ELL, SMIM7, ZAR1, CEP135, GSX2, COMMD8, CYP4F8, SNORD41, HOOK2, BEST2, GET3, TRIR, CALR3, FAM32A, RAB8A, HSH2D, CIB3, GCDH, SYCE2, KLF1,
EPHX3, BRD4, GUF1, YIPF7, CRACD, OR5T3, CNGA1, PALM3, PODNL1, DCAF15, IL27RA, RLN3, CC2D1A, BRME1, NDUFB7, CLEC17A, GNRHR, UBA6-DT, UBA6, TMPRSS11A, NYAP2, KLHL26, CRTC1, IER2, STX10,
NACC1, LYL1, TRMT1, PDE4C, NWD2, NWD1, GDF1, CERS1, SNORA78, SNORA10, SNHG9, SNORA64, RPS2, RNF151, SYNGR3, ZNF598, NPW, CORIN, CPAMD8, SUGP2, NDUFB10, RPL3L, MSRB1, FBXW9, WDR83OS,
DHPS, MAN2B1, WDR83, TNPO2, TPM4, KLF2, RAD23A, GADD45GIP1, DAND5, FARSA, CALR, NR2C2AP, RFXANK, NCAN, HAPLN4, TM6SF2, GIPC1, PTGER1, ADGRE5, DDX39A, YTHDC1, EPHA5-AS1, GNPDA2, PPAT, PAICS,
AASDH, OR8H1, OR8K3, OR5T1, OR8K1, ARL9, EPS15L1, TMEM161A, SPINK2, NOA1, POLR2B, ADGRL1, ASF1B, LOC100507373, RFX1, SAMD1, LOC113230, PRKACA, MIR23AHG, MIR24-2, MIR181D, MIR181C, NANOS3, MIR23A, MIR27A,
C19orf53, YJU2B, MRI1, ZSWIM4, MEF2B, ADGRE3, ADGRE2, AMTN, STAP1, FTLP10, TMPRSS11B, TMPRSS11BNL, CACNA1A, TMPRSS11GP, TBC1D1, CSN3, NTHL1, NHERF2, PRL, NBAT1, TMEM38A, LNX1, PGCKA1, MYO9B, BORCS8,
EXOC1, BORCS8-MEF2B, ZNF564, GFER, ATP10D, PDS5A, LOC401127, MEIOB, FAHD1, MIR3605, PHC2, ZNF362, LIAS, ZSCAN20, ZNF791, UGDH, HS3ST6, GABRA4, AP1M1, APBB2, PKN1, TECRL, GABRG1, ARMC6, KDR,
REST, CHRNA9, AKAP8, MIR4802, NOXO1, TBL3, TECR, SOX4, UGT2A2, TMPRSS11D, UPF1, MIR3177, NFIX, ZNF442, ZNF799, ID4, GABRA2, LOC644145, ZNF709, HMGB4, OR10H2, HAGH, LINC00254, WDR19, RPL9,
RFC1, CILP2, TSSK6, YJEFN3, NDUFA13, TPMT, NHLRC1, SUGP1, COX7B2, NUBP2, SPSB3, IGFALS, SLC25A42, DDX11L10, LOC344967, AKAP8L, HOPX, UGT2A1, CENPC, TRIM62, AK2, AZIN2, ALOX15, SMAD4, TMEM54,
HPCA, ZNF433, ZNF763, ZNF491, ZNF440, JPT2, ERVFRD-1, SMIM13, KLF3-AS1, ACKR3, CSMD2-AS1, KLHL5, KLB, FAM8A1, MAU2, SMR3A, KDM1B, NUP153, KIF13A, SPMAP2L, DEK, SMIM14, UGDH-AS1, RHOH, ATP8A1,
TXK, RBM24, LOC100130357, SMR3B, CD24, RANBP9, NOL7, SIRT5, TBC1D7, RNF19B, S100PBP, FNDC5, ZNF682, ZNF563, ZNF833P, ZNF823, ZNF439, ZNF441, GBX2, ELOVL2, MIR574, TLR6, FAM114A1, RNF182, KLF3,
TLR10, TMEM14B, MAK, GMIP, LPAR2, PBX4, MIR4322, EIF3G, S1PR2, DNMT1, SNORD105B, SNORD105, P2RY11, SHFL, TMEM170B, NHSL3, NME3, EME2, MRPS34, RNF144B, IGFBP7, PSTPIP1, SYT14P1, UNKL, TSR3,
CCDC154, UQCC4, GNPTG, BAIAP3, YARS1, ZNF20, ZNF627, ZNF878, ZNF69, DRC11, ASB18, TLR1, CD83, MCUR1, GABRB1, LINC00663, TMEM14C, ATP13A1, ZNF101, RDH8, MIR4639, MYLIP, CYP4F11, SYNC, MIR548A1,
TSLIG1, RBBP4, ACP5, TIMM29, YIPF2, GFOD1, EPHA5, LOC550113, ZNF253, CLCN7, UBE2I, EDN1, SCARNA27, ZNF625, ZNF788P, ZNF44, EEF1E1, EEF1E1-BLOC1S5, BLOC1S5, PIP5K1P1, ZNF136, ZNF625-ZNF20, ZNF700, TMEM204, MIR1181,
TMED1, MIR199A1, ZBTB8B, ZNF443, TFAP2A, TFAP2A-AS1, LINC00518, MIR5689, PAK1IP1, SMIM20, ZNF653, PRKCSH, ODAD3, ELOF1, CNN1, ECSIT, ELAVL3, SLC35E1, RGL3, EPOR, SWSAP1, UGT2B11, PPAN-P2RY11, PPAN, C3P1,
TYK2, CDC37, GMPR, N4BP2, MAPK8IP3, SLIT2-IT1, RAB17, PDE4A, KRI1, MIR1238, ATG4D, CDKN2D, S1PR5, MIR638, ZNF93
